Organism: Homo sapiens
Source: miEAA, miRWalk GO mature

microRNAs (85):
- hsa-miR-106b-5p
- hsa-miR-1260b
- hsa-miR-197-3p
- hsa-miR-185-5p
- hsa-miR-375-3p
- hsa-miR-193b-3p
- hsa-miR-183-5p
- hsa-miR-16-5p
- hsa-miR-7-5p
- hsa-miR-98-5p
- hsa-miR-30b-5p
- hsa-miR-378a-3p
- hsa-miR-505-5p
- hsa-miR-30c-2-3p
- hsa-miR-320a-3p
- hsa-miR-17-5p
- hsa-miR-221-3p
- hsa-miR-22-3p
- hsa-miR-30a-5p
- hsa-miR-23b-3p
- hsa-miR-181d-5p
- hsa-miR-21-5p
- hsa-miR-186-5p
- hsa-miR-423-3p
- hsa-miR-324-5p
- hsa-miR-30e-3p
- hsa-miR-181b-5p
- hsa-miR-181a-5p
- hsa-let-7d-5p
- hsa-miR-106b-3p
- hsa-miR-769-3p
- hsa-let-7a-5p
- hsa-miR-122-5p
- hsa-miR-652-3p
- hsa-miR-93-3p
- hsa-miR-744-5p
- hsa-miR-484
- hsa-miR-24-3p
- hsa-miR-204-5p
- hsa-miR-23a-3p
- hsa-miR-1-3p
- hsa-miR-33a-5p
- hsa-miR-27a-3p
- hsa-miR-26a-5p
- hsa-miR-9-5p
- hsa-miR-769-5p
- hsa-miR-505-3p
- hsa-let-7f-5p
- hsa-miR-101-3p
- hsa-miR-155-5p
- hsa-miR-489-3p
- hsa-miR-146a-5p
- hsa-miR-138-5p
- hsa-miR-377-3p
- hsa-miR-92a-3p
- hsa-miR-877-3p
- hsa-miR-32-5p
- hsa-miR-10a-5p
- hsa-miR-92b-5p
- hsa-miR-25-3p
- hsa-miR-15a-5p
- hsa-miR-149-5p
- hsa-miR-26b-5p
- hsa-miR-192-5p
- hsa-miR-488-3p
- hsa-miR-335-5p
- hsa-miR-1226-3p
- hsa-miR-93-5p
- hsa-miR-615-3p
- hsa-miR-328-3p
- hsa-miR-124-3p
- hsa-miR-27b-3p
- hsa-miR-340-5p
- hsa-miR-196a-5p
- hsa-miR-17-3p
- hsa-miR-1301-3p
- hsa-miR-20a-5p
- hsa-miR-331-3p
- hsa-miR-3605-3p
- hsa-let-7b-5p
- hsa-let-7c-5p
- hsa-miR-215-5p
- hsa-miR-31-5p
- hsa-miR-107
- hsa-miR-30c-5p

microRNA set: GO0005777 peroxisome
